Relations of Homo sapiens PLXNA3 in MSigDB transcription factor motif sets, through Pathway Commons

PLXNA3 has its expression controlled by CUX1; LEF1; TAL1; TCF3; TFCP2.